# commitment complex

Organism: Canis lupus familiaris
Source: Gene Ontology annotations
Aspect: cellular component
Evidence codes: IBA biological aspect of ancestor; IEA electronic annotation

A spliceosomal complex that is formed by association of the U1 snRNP with the 5' splice site of an unspliced intron in an RNA transcript.

Genes annotated directly (3):
- PRPF39 (pre-mRNA processing factor 39): part of, IBA; IEA
- SNRPC (small nuclear ribonucleoprotein polypeptide C): part of, IEA
- U2AF2 (U2 small nuclear RNA auxiliary factor 2): part of, IBA

Identifier: GO:0000243
Parent terms: is a U2-type spliceosomal complex
